PMC8247203-12894 2021 856 MOESM1 ESM.docx-1-Up-regulated Genes Good Prognosis HR 1 Quadratic Down Genes 5
Homo sapiens, Enrichr library Rummagene signatures

Study: PMC8247203
Set type: gene sets mined from supplementary tables of open-access papers
Resource: https://rummagene.com/

Labelled up (11):
- ADAMTS4 (ADAM metallopeptidase with thrombospondin type 1 motif 4)
- APOLD1 (apolipoprotein L domain containing 1)
- CD200 (CD200 molecule)
- KLF10 (KLF transcription factor 10)
- NFIL3 (nuclear factor, interleukin 3 regulated)
- NR4A2 (nuclear receptor subfamily 4 group A member 2)
- NR4A3 (nuclear receptor subfamily 4 group A member 3)
- PPP1R15A (protein phosphatase 1 regulatory subunit 15A)
- PTGS2 (prostaglandin-endoperoxide synthase 2)
- RASD1 (ras related dexamethasone induced 1)
- SERPINE1 (serpin family E member 1)
